Hg2+
Homo sapiens, Harmonizome dataset Guide to Pharmacology Chemical Ligands of Receptors

Link: http://www.guidetopharmacology.org/GRAC/LigandDisplayForward?ligandId=4215
Set type: ligand (chemical)
Association: receptor-ligand (chemical) associations by expert curation
Measurement: association by literature curation

Genes (10):
AQP1, AQP7, MIP, AQP5, AQP3, AQP9, AQP8, AQP10, AQP2, AQP6
